# NRF2

Organism: Homo sapiens
Source: LncTarD

Positively regulated targets (1):
- NLUCAT1: Lung adenocarcinoma, chemosensitivity(-);apoptosis process(-); PMID 31417181
